Relations of Homo sapiens KLK6 in MSigDB transcription factor motif sets, through Pathway Commons

KLK6 has its expression controlled by HNF4A; PITX2; PPARA; TEAD1.